Organism: Rattus norvegicus
Source: Alliance of Genome Resources disease annotations
Evidence codes: IEA electronic annotation

Associated genes (2):
- Gdap1 (ganglioside-induced differentiation-associated-protein 1): implicated via orthology, IEA based on GDAP1 (Hsa)
- Trpv4 (transient receptor potential cation channel, subfamily V, member 4): implicated via orthology, IEA based on TRPV4 (Hsa)

Disease: Charcot-Marie-Tooth disease axonal type 2C
A Charcot-Marie-Tooth disease type 2 that has material basis in heterozygous mutation in the TRPV4 gene on chromosome 12q24.
Identifier: DOID:0110182
Synonyms: autosomal cominant axonal Charcot-Marie-Tooth disease type 2C; autosomal dominant axonal Charcot-Marie-Tooth disease, type 2C; autosomal dominant Charcot-Marie-Tooth disease type 2C; Charcot-Marie-Tooth disease type 2C; Charcot-Marie-Tooth neuropathy, type 2C; CMT2C
Parent terms: is a Charcot-Marie-Tooth disease type 2; is a autosomal dominant disease
